GO term: negative regulation of mitotic DNA replication initiation from late origin
Species: Saccharomyces cerevisiae S288C
Database: Gene Ontology annotations
Description: Any process that stops, prevents or reduces the frequency, rate or extent of firing from a late origin of replication involved in mitotic DNA replication.
Identifier: GO:0101018
Synonyms: negative regulation of late replication origin firing
Parent terms: is a regulation of mitotic DNA replication initiation from late origin; is a negative regulation of mitotic DNA replication initiation
Aspect: biological process
Evidence codes: IMP mutant phenotype

Genes annotated directly (1):
- RIF1 (DNA-binding protein RIF1): involved in, IMP PMID:27820830
